PD 169316
Homo sapiens, Harmonizome dataset DGIdb Drug Targets 2026

Link: https://dgidb.org/results?searchType=drug&searchTerms=PD 169316
Set type: drug
Association: protein-drug associations by data aggregation and curation
Measurement: association by data aggregation

Genes (12):
- RIPK2 (receptor interacting serine/threonine kinase 2)
- THPO (thrombopoietin)
- NPSR1 (neuropeptide S receptor 1)
- MPHOSPH8 (M-phase phosphoprotein 8)
- CBX1 (chromobox 1)
- MAPK1 (mitogen-activated protein kinase 1)
- KCNH2 (potassium voltage-gated channel subfamily H member 2)
- MAPT (microtubule associated protein tau)
- GMNN (geminin DNA replication inhibitor)
- NFE2L2 (NFE2 like bZIP transcription factor 2)
- EHMT2 (euchromatic histone lysine methyltransferase 2)
- CYP3A4 (cytochrome P450 family 3 subfamily A member 4)
